ZNF35 (zinc finger protein 35)
Homo sapiens, ChEA3, ARCHS4 co-expression library

Content: the 300 genes whose expression follows the factor's most closely across public RNA-seq samples

Co-expressed genes (300):
GRPR, SIAH1P1, ARL14, CCT2, USP44, ILF2, CCT6A, G3BP1, XRCC5, TLE5, RAN, PSMB5, GPR78, POLR3G, EEF1E1, CYCS, PSMA4, MRPL47, MINK1, SINHCAF, LSM3, OR7E22P, NPM1, PSMD14, HDAC2,
ACAT2, L1TD1, TOMM5, SSBP1, CCT5, PSMA2, TERF1, TRMT10C, PLCE1P1, MRPL3, CCT8, PRPF40A, OR4M1, SUN2, ITM2B, SLIRP, NUCB1, HLA-E, HSPD1, PSMA3, MORF4L1, DNM2, GTPBP4, OR51AB1P, CRIPTO,
BTF3L4, B2M, SRP9, TMEM97, TCP1, HSP90AB1, CSE1L, ARHGDIB, PAK1IP1, TPRKB, BCAT1, SLC16A1, TARS1, MLLT6, MRPL42, RPL26L1, ZNF281, CDC123, BCCIP, ABHD17A, SRSF3, PUM3, TXNDC17, PRDX3, N4BP2,
RARS1, ENAH, MSH2, IDH1, PSMD11, DCAF13, INTS13, RPF2, HELLS, WDR12, NME1, WBP2, LSM5, NAA15, TAF9, TFAM, ZNF229, WIPF1, HACD3, SUMO2, PAICS, TIMM17A, UBE2N, SSB, MVP,
NOP53, DIAPH3, ARHGEF1, OLA1, TMEM167A, SRPK1, RRP15, SYNCRIP, CCT3, YAE1, RABGEF1, STAT6, CLP1, MRPL13, FNBP1L, EIF2S1, YPEL3, MAGOHB, EIF4E, DDX21, LRP10, NOC3L, KNOP1, TRIAP1, SMC3,
SUPT16H, ZNF670, NUP160, PRDX1, HNRNPC, EML3, CXADR, CBX7, PTRH2, CBX5, HMGB3, MPHOSPH10, WDTC1, MMADHC, MAK16, ZNF195, GRK2, KLHL23, H2AZ1, GTF3C4, THRAP3, TMEM259, CCT4, LENG8, DGKZ,
ZNF286A, CDC25A, SNRPG, SMARCC1, QSER1, CENPN, GMFG, NOP16, EFHD2, SUMO1, ADH5, HLA-A, TIMCC, HSPA8, BTBD2, OBI1, GLRX3, CTDSP1, RBM4, ARHGAP45, DNAJA1, NOP10, SNRPE, MRPL22, GMNN,
RSL1D1, TRABD, HEATR1, CKS1B, BZW1, GPSM3, SET, MAD2L1, PSMC2, CDCA2, MRPL50, SOCS4, EIF3M, NIFK, FYB1, BIRC5, PCDHAC1, TRMT5, POMP, PPIL1, CD3E, JPT1, GPATCH4, LARP7, BTN3A1,
BEND3, CPAP, GNB2, PRKACA, CHML, CCNC, CNIH4, SLC12A9, EVL, BMS1, PBXIP1, PKN1, CAMTA2, PSAT1, PCED1B, U2SURP, MTCH2, SUV39H2, WDHD1, DDX18, CIC, XRCC6, DAZAP2, MRPL51, SARNP,
NCAPG, CWC27, PSMB7, TBC1D10C, SF3B6, ZNF644, EIF1AX, PHAX, TMX2, TMX1, CIAPIN1, ANXA11, BCLAF1, PPAT, LCP2, ATP6V0C, TMEM177, PFKL, NR6A1, POLA1, LSM12, GLO1, RNF166, DNAJB2, HMGCR,
LARP4, WNK3, GSTK1, CENPW, TSC22D4, LRRC40, RAD1, OGFR, BIN2, HMMR, SNRPF, RASGRP2, DEF6, LDHB, IARS1, LIMD2, DYNC1LI1, PSMB1, GNAI2, GULP1, VDAC2, NUDCD1, BRIX1, NLRP1, SH3GLB2,
LARS1, UBE2V2, EMC8, SNRPD1, MRPL1, ATP11C, RPP30, NAE1, FDFT1, VTA1, CISD1, TCEAL8, NOL10, DPH3, ZBTB7B, KIF15, RAC2, EPN1, VAMP2, WDR75, HCLS1, MAPK8IP3, SPDL1, NDUFAF4, FEN1
